Organism: Homo sapiens
Source: Rat Genome Database disease ontology annotations
Evidence codes: EXP inferred from experiment

Genes annotated directly (2):
- CYP1A1 (cytochrome P450 family 1 subfamily A member 1): EXP from CTD PMID:26988683
- GCG (glucagon): EXP from CTD PMID:7359351

Disease: Sinus Tachycardia
Simple rapid heartbeats caused by rapid discharge of impulses from the SINOATRIAL NODE, usually between 100 and 180 beats/min in adults. It is characterized by a gradual onset and termination. Sinus tachycardia is common in infants, young children, and adults during strenuous physical activities.
Identifier: DOID:9006638
Synonyms: Sinus Tachycardias
Parent terms: is a Supraventricular Tachycardia
